positive regulation of calcineurin-NFAT signaling cascade
Homo sapiens, Gene Ontology annotations

Any process that activates or increases the frequency, rate or extent of signaling via the calcineurin-NFAT signaling cascade.

Identifier: GO:0070886
Synonyms: positive regulation of calcineurin-NFAT signalling cascade; up regulation of calcineurin-NFAT signaling cascade; up-regulation of calcineurin-NFAT signaling cascade; upregulation of calcineurin-NFAT signaling cascade
Parent terms: is a regulation of calcineurin-NFAT signaling cascade; is a positive regulation of calcineurin-mediated signaling
Regulates: positively regulates calcineurin-NFAT signaling cascade
Aspect: biological process
Evidence codes: IBA biological aspect of ancestor; IDA direct assay; IEA electronic annotation; IMP mutant phenotype; ISS sequence or structural similarity; NAS non-traceable author statement

Genes annotated directly (20):
- AKAP5 (A-kinase anchoring protein 5): involved in, NAS PMID:22343722
- AKAP6 (A-kinase anchoring protein 6): involved in, ISS
- C10orf71 (chromosome 10 open reading frame 71): involved in, ISS; IBA; IEA
- CAMTA1 (calmodulin binding transcription activator 1): involved in, IMP PMID:23853098
- CHERP (calcium homeostasis endoplasmic reticulum protein): involved in, IMP PMID:12656674
- CHP2 (calcineurin like EF-hand protein 2): involved in, IDA PMID:18815128; IBA
- CIB1 (calcium and integrin binding 1): involved in, IDA (part of cardiac muscle hypertrophy; occurs in sarcolemma) PMID:20639889; IBA
- CLEC7A (C-type lectin domain containing 7A): involved in, ISS (occurs in dendritic cell; has input NFATC3; part of response to yeast); ISS (occurs in dendritic cell; has input NFATC2; part of response to yeast)
- IGF1 (insulin like growth factor 1): involved in, IDA PMID:19654000
- LACRT (lacritin): involved in, IDA PMID:16923831
- LMCD1 (LIM and cysteine rich domains 1): involved in, IMP PMID:20026769; IBA; IEA
- PPP3CA (protein phosphatase 3 catalytic subunit alpha): involved in, NAS PMID:22343722; NAS PMID:8631904
- PPP3CB (protein phosphatase 3 catalytic subunit beta): involved in, NAS PMID:22343722; NAS PMID:8631904
- PPP3CC (protein phosphatase 3 catalytic subunit gamma): involved in, NAS PMID:22343722; NAS PMID:8631904
- PPP3R1 (protein phosphatase 3 regulatory subunit B, alpha): involved in, NAS PMID:22343722; NAS PMID:8631904
- PPP3R2 (protein phosphatase 3 regulatory subunit B, beta): involved in, NAS PMID:22343722; NAS PMID:8631904
- PTBP1 (polypyrimidine tract binding protein 1): involved in, IMP PMID:23853098
- SLC9A1 (solute carrier family 9 member A1): involved in, IDA PMID:22688515
- SPPL3 (signal peptide peptidase like 3): involved in, IMP PMID:25384971; IEA
- TNF (tumor necrosis factor): acts upstream of or within, IDA PMID:16803872

Complexes and other annotated entities (12):
- Calcineurin-Calmodulin complex, beta-R1 variant: involved in, NAS PMID:8631904
- Calcineurin-Calmodulin-AKAP5 complex, alpha-R1 variant: involved in, NAS PMID:22343722
- Calcineurin-Calmodulin complex, alpha-R1 variant: involved in, NAS PMID:8631904
- Calcineurin-Calmodulin-AKAP5 complex, gamma-R2 variant: involved in, NAS PMID:22343722
- Calcineurin-Calmodulin complex, gamma-R2 variant: involved in, NAS PMID:8631904
- Calcineurin-Calmodulin-AKAP5 complex, gamma-R1 variant: involved in, NAS PMID:22343722
- Calcineurin-Calmodulin complex, beta-R2 variant: involved in, NAS PMID:8631904
- Calcineurin-Calmodulin complex, gamma-R1 variant: involved in, NAS PMID:8631904
- Calcineurin-Calmodulin complex, alpha-R2 variant: involved in, NAS PMID:8631904
- Calcineurin-Calmodulin-AKAP5 complex, beta-R1 variant: involved in, NAS PMID:22343722
- Calcineurin-Calmodulin-AKAP5 complex, beta-R2 variant: involved in, NAS PMID:22343722
- Calcineurin-Calmodulin-AKAP5 complex, alpha-R2 variant: involved in, NAS PMID:22343722
